cellular aromatic compound metabolic process
Mus musculus, miEAA, miRPathDB GO Biological process mature

microRNAs (10):
- mmu-miR-713
- mmu-miR-206-3p
- mmu-miR-7085-3p
- mmu-miR-1932
- mmu-miR-3080-3p
- mmu-miR-532-5p
- mmu-miR-100-3p
- mmu-miR-186-5p
- mmu-miR-369-5p
- mmu-miR-450a-5p
